# DN2 neuron

Organism: Drosophila melanogaster
Source: Alliance of Genome Resources curated wild-type expression

Adult DN period neuron whose medium-sized cell body is located posteriolaterally in the dorsal superior brain, dorsal to the mushroom body calyx (Helfrich-Forster, 2005; Schlegel et al., 2024; Dorkenwald et al., 2024). A dendritic lateral branch projects into the superior lateral protocerebrum, forming a characteristic loop towards, but not reaching, the ipsilateral anterior optic tubercle (Reinhard et al., 2022). It also has an axonal branch extending contralaterally, via the middle dorsal commissure, terminating in the superior medial protocerebrum just before reaching the contralateral DN2 cell bodies (Reinhard et al., 2022). It expresses Allatostatin C and Proctolin (Reinhard et al., 2024). It has postsynapses in the ipsilateral superior lateral protocerebrum, the ipsilateral superior medial protocerebrum and the contralateral superior medial protocerebrum (Schlegel et al., 2024; Dorkenwald et al., 2024). It has presynapses in the contralateral superior medial protocerebrum and the contralateral superior lateral protocerebrum (Schlegel et al., 2024; Dorkenwald et al., 2024). There are 2 of these cells per hemisphere (Helfrich-Forster, 2005; Ma et al., 2021).

Genes expressed here (13):
- Mef2 (Myocyte enhancer factor 2): (adult stage, immunohistochemistry) PMID:20427646
- per (period): (adult stage, immunohistochemistry) PMID:16856134; (adult stage, immunohistochemistry) PMID:17099895; 4 more
- FMRFa (FMRFamide): (adult stage, in situ reporter) PMID:16856134
- wake (wide awake): (adult stage, in situ reporter) PMID:24631345
- Clk (Clock): (pharate adult stage P15(i), in situ reporter) PMID:26041931; (pharate adult stage P15(ii), in situ reporter) PMID:26041931; 17 more
- cry (cryptochrome): (adult stage, immunohistochemistry) PMID:18399544
- tim (timeless): (adult stage, immunohistochemistry) PMID:18399544; (adult stage, immunohistochemistry) PMID:10842219
- Pdp1 (PAR-domain protein 1): (adult stage, immunohistochemistry) PMID:16407545
- TrpA1 (Transient receptor potential cation channel A1): (adult stage, in situ reporter) PMID:23595730; (adult stage, in situ reporter) PMID:24367706
- cwo (clockwork orange): (adult stage, in situ reporter) PMID:18375860
- Pdfr (Pigment-dispersing factor receptor): (adult stage, in situ reporter) PMID:20394051; (adult stage, in situ reporter) PMID:19621061
- qsm (quasimodo): (adult stage, in situ reporter) PMID:21530261
- cyc (cycle): (adult stage, in situ reporter) PMID:26041931

Identifier: FBbt:00003630
Synonyms: adult superior lateral protocerebrum neuron 463; DN2; SLP463
Parent terms: is a adult DN period neuron; is a allatostatin C neuron; is a adult interneuron; is a neurosecretory cell of adult brain; is a adult peptidergic neuron
